# KEGG_MEDICUS_REFERENCE_MET_CHANNEL_COMPLEX

Organism: Homo sapiens
Source: MSigDB 2026.2.Hs, KEGG MEDICUS pathways

Pathway Definition from KEGG: CDH23 == PCDH15 -> (TMC1/2+LHFPL5+TMIE+CIB2). MET channel complex. Pathway ID: N02006. Pathway type: Reference. Pathway class: nt06549 Cadherin signaling.

Members (7):
TMC1 TMC2 CIB2 PCDH15 TMIE CDH23 LHFPL5

Exact source: N02006
